# enlarged parathyroid gland

Organism: Mus musculus
Source: Mouse Genome Informatics, Mammalian Phenotype annotations of single-gene genotypes

increased size of the two small, paired endocrine glands, usually found embedded in the connective tissue capsule on the posterior surface of the thyroid gland; they secrete parathyroid hormone (PTH) that regulates calcium and phosphorous metabolism

Genes whose perturbation gives this phenotype (5):
- Casr (calcium-sensing receptor): Casr<tm1Ces>/Casr<tm1Ces> PMID:7493018
- Cyp27b1 (cytochrome P450, family 27, subfamily b, polypeptide 1): Cyp27b1<tm1Star>/Cyp27b1<tm1Star> PMID:11416036
- Pth (parathyroid hormone): Pth<tm1Dgo>/Pth<tm1Dgo> PMID:11994406
- Pthlh (parathyroid hormone-like peptide): Pthlh<tm1Hmk>/Pthlh<tm1Hmk> PMID:11994406
- Vdr (vitamin D (1,25-dihydroxyvitamin D3) receptor): Vdr<tm1Mbd>/Vdr<tm1Mbd> PMID:9275211

Further genes annotated to more specific terms (1):
Men1

Identifier: MP:0003112
Synonyms: increased parathyroid gland size
Parent terms: is a abnormal parathyroid gland morphology
Child terms with annotated genes: parathyroid gland hyperplasia (2)
